pericentriolar material (GO:0000242)
Mus musculus, miEAA, GO Annotations indirect mature

microRNAs (23):
mmu-miR-10a-5p, mmu-miR-10b-5p, mmu-miR-124-3p, mmu-miR-15a-5p, mmu-miR-181a-5p, mmu-miR-19b-3p, mmu-miR-22-5p, mmu-miR-223-3p, mmu-miR-26a-5p, mmu-miR-297a-5p, mmu-miR-3067-5p, mmu-miR-324-3p, mmu-miR-329-3p, mmu-miR-340-5p, mmu-miR-342-3p, mmu-miR-362-3p, mmu-miR-377-3p, mmu-miR-466f-3p, mmu-miR-466i-3p, mmu-miR-466m-3p, mmu-miR-466o-3p, mmu-miR-7b-5p, mmu-miR-9-5p
